# renal water absorption

Organism: Rattus norvegicus
Source: Gene Ontology annotations
Aspect: biological process
Evidence codes: IEA electronic annotation; IEP expression pattern; IMP mutant phenotype; ISO sequence orthology; ISS sequence or structural similarity

A renal system process in which water is taken up from the collecting ducts and proximal and distal loops of the nephron. In non-mammalian species, absorption may occur in related structures.

Genes annotated directly (6):
- Avpr2 (arginine vasopressin receptor 2): involved in, ISS; IEA; ISO
- Sctr (secretin receptor): involved in, ISO
- Has2 (hyaluronan synthase 2): involved in, IEP (occurs in renal cortex interstitium) PMID:19635555
- Ctns (cystinosin, lysosomal cystine transporter): involved in, IMP PMID:35695380
- Avp (arginine vasopressin): involved in, ISO
- Hyal2 (hyaluronidase 2): involved in, IEP (occurs in renal cortex interstitium) PMID:19635555

Genes annotated directly: acts upstream of or within, ISO (4):
- Aqp1 (aquaporin 1)
- Aqp3 (aquaporin 3 (Gill blood group))
- Aqp4 (aquaporin 4)
- Aqp7 (aquaporin 7)

Identifier: GO:0070295
Synonyms: nephron water absorption; renal water reabsorption
Parent terms: is a renal water transport; is a renal absorption
